GO term: methylglyoxal biosynthetic process
Species: Gallus gallus
Database: Gene Ontology annotations
Description: The chemical reactions and pathways resulting in the formation of methylglyoxal, CH3-CO-CHO, the aldehyde of pyruvic acid.
Identifier: GO:0019242
Synonyms: methylglyoxal anabolism; methylglyoxal biosynthesis; methylglyoxal formation; methylglyoxal synthesis
Parent terms: is a methylglyoxal metabolic process; is a ketone biosynthetic process; is a aldehyde biosynthetic process
Aspect: biological process
Evidence codes: ISS sequence or structural similarity

Genes annotated directly (1):
- TPI1 (triosephosphate isomerase 1): involved in, ISS
